Organism: Homo sapiens
Source: Harmonizome dataset GeneRIF Biological Term Annotations
Set type: biological term
Association: gene-biological term associations from literature-supported statements describing functions of genes
Measurement: association by literature curation

Genes (166):
ABCB1, ABCC1, ABCG2, ACACB, ADAM17, ADAR, ADARB1, AIFM1, AKAP9, AKT1, ALG6, ANGPT2, APOA5, APOBEC3G, APOE, APP, ARL6, ATP6V0E1, ATP6V1E1, AVP, BAP1, BBS10, BCHE, BGLAP, BMI1,
BRAF, BRCA1, BRCA2, C9orf72, CCR6, CD19, CD209, CD274, CD55, CDKN1B, CDKN2A, CFTR, CHEK2, CLOCK, COMT, CRHBP, CTBP1, CTNNB1, CUL3, DCN, DNMT3A, DRD1, EIF1AX, ELN, ENO1,
EWSR1, F3, FBXW7, FCGR2B, FH, FLNC, FN1, FOXF1, FUS, GLRA1, GOLGA2, GRM3, GRN, HNF4A, HP, HR, HSP90AA1, HTR1B, ICAM1, IKBKG, IL23R, ILK, INS, INSL3, ITGA2,
ITGB3, ITSN1, KCNE1, KCNH2, KMT5A, KTN1, LIMK1, LIPH, LOXL1, LPAR6, LRRK2, LTF, MAPT, MC1R, MC4R, MCC, MGAT1, MIR17, MKNK1, MSMB, NCOA4, NEDD9, NLGN1, NOS1, NOS1AP,
NR1I2, NR5A2, OPRM1, OXT, PAK1, PAX5, PCGF2, PHF6, PIK3CA, PLXNB1, PNMT, POLH, POLI, POLK, POLL, POLR2A, PRKACA, PRMT1, PRNP, PRPF19, PTGFR, RALA, RALB, RALGDS, RANGAP1,
RAP1A, RASA1, RBX1, RCAN1, RGS2, RHOBTB2, RRAS, SCN1A, SELL, SELP, SELPLG, SF3B1, SHC1, SIPA1L1, SLC4A11, SLC6A4, SNX27, SOD1, SPAG9, SPRY2, TAF15, TBX21, TEK, TERT, TET2,
TFAM, TGFBI, THY1, TIMP3, TLR1, TMPRSS6, TNFRSF1A, TNFRSF1B, TNFSF4, TRPA1, UBE2S, UCP2, VEGFA, VENTX, VWF, ZEB1

Set: extend
